TCTN3 (Homo sapiens): relations recorded in curated interaction databases

TCTN3 interacts with AAAS (IntAct/BioGRID) [PMID 26638075]; ABCB10 (IntAct/BioGRID) [PMID 26638075]; ABHD12 (IntAct/BioGRID) [PMID 26638075]; ACADSB (IntAct/BioGRID) [PMID 26638075]; ACSL3 (IntAct/BioGRID) [PMID 26638075]; ADAMTS2 (BioGRID) [PMID 33961781]; ADIPOR2 (IntAct/BioGRID) [PMID 26638075]; ALDH1B1 (IntAct/BioGRID) [PMID 26638075]; ALDH3A2 (IntAct/BioGRID) [PMID 26638075]; ALG3 (IntAct/BioGRID) [PMID 26638075]; ALG6 (IntAct/BioGRID) [PMID 26638075]; ALG9 (IntAct/BioGRID) [PMID 26638075]; ANKLE2 (IntAct/BioGRID) [PMID 26638075]; ANO6 (IntAct/BioGRID) [PMID 26638075]; APOL2 (IntAct/BioGRID) [PMID 26638075]; APOM (BioGRID) [PMID 33961781]; ARL6IP5 (IntAct/BioGRID) [PMID 26638075]; ASIC1 (IntAct/BioGRID) [PMID 26638075]; ATP13A1 (IntAct/BioGRID) [PMID 26638075]; ATP1A1 (IntAct/BioGRID) [PMID 26638075]; ATP2A2 (IntAct/BioGRID) [PMID 26638075]; ATP6AP1 (IntAct/BioGRID) [PMID 26638075]; ATP6AP2 (IntAct/BioGRID) [PMID 26638075]; ATP6V0A1 (IntAct/BioGRID) [PMID 26638075]; ATP6V0A2 (IntAct/BioGRID) [PMID 26638075].
TCTN3 interacts with ATP6V0C (IntAct/BioGRID) [PMID 26638075]; ATP6V1F (IntAct/BioGRID) [PMID 26638075]; AUP1 (IntAct/BioGRID) [PMID 26638075]; B9D2 (IntAct/BioGRID) [PMID 26638075]; BAG6 (IntAct) [PMID 32814053]; BCAP31 (IntAct/BioGRID) [PMID 26638075]; BET1 (IntAct/BioGRID) [PMID 26638075]; BRI3BP (IntAct/BioGRID) [PMID 26638075]; C1QBP (IntAct/BioGRID) [PMID 26638075]; CACNA1A (IntAct/BioGRID) [PMID 26638075]; CALR (IntAct/BioGRID) [PMID 26638075]; CALU (IntAct/BioGRID) [PMID 26638075]; CAMLG (IntAct/BioGRID) [PMID 26638075]; CANX (IntAct/BioGRID) [PMID 26638075, 35271311]; CC2D2A (IntAct/BioGRID) [PMID 26638075]; CCDC115 (IntAct/BioGRID) [PMID 26638075]; CCDC47 (IntAct/BioGRID) [PMID 26638075]; CDKAL1 (IntAct/BioGRID) [PMID 26638075]; CDS2 (IntAct/BioGRID) [PMID 26638075]; CERS1 (IntAct/BioGRID) [PMID 26638075]; CERS2 (IntAct/BioGRID) [PMID 26638075]; CFTR (IntAct) [PMID 35156780]; CHPT1 (IntAct/BioGRID) [PMID 26638075]; CISD2 (IntAct/BioGRID) [PMID 26638075]; CKAP4 (IntAct/BioGRID) [PMID 26638075].
TCTN3 interacts with CLCC1 (IntAct/BioGRID) [PMID 26638075]; CLCN7 (IntAct/BioGRID) [PMID 26638075]; CLGN (IntAct/BioGRID) [PMID 26638075]; CLPTM1L (IntAct/BioGRID) [PMID 26638075]; CNIH4 (IntAct/BioGRID) [PMID 26638075]; COPE (IntAct/BioGRID) [PMID 26638075]; CPA4 (IntAct/BioGRID) [PMID 26186194, 28514442]; CSTA (BioGRID) [PMID 26186194]; CTSH (IntAct/BioGRID) [PMID 26186194, 28514442]; CYB5B (IntAct/BioGRID) [PMID 26638075]; CYB5R3 (IntAct/BioGRID) [PMID 26638075]; DAD1 (IntAct/BioGRID) [PMID 26638075]; DDOST (IntAct/BioGRID) [PMID 26638075]; DDX47 (IntAct/BioGRID) [PMID 26638075]; DDX54 (IntAct/BioGRID) [PMID 26638075]; DEGS1 (IntAct/BioGRID) [PMID 26638075]; DEPDC1B (IntAct/BioGRID) [PMID 26638075]; DERL1 (IntAct/BioGRID) [PMID 26638075]; DERL2 (IntAct/BioGRID) [PMID 26638075]; DGAT1 (IntAct/BioGRID) [PMID 26638075]; DGKE (IntAct/BioGRID) [PMID 26638075]; DHCR7 (IntAct/BioGRID) [PMID 26638075]; DHRS7 (IntAct/BioGRID) [PMID 26638075]; DHRS7B (IntAct/BioGRID) [PMID 26638075]; DNAJB11 (IntAct/BioGRID) [PMID 26638075].
TCTN3 interacts with DNAJC1 (IntAct/BioGRID) [PMID 26638075]; DNAJC10 (IntAct/BioGRID) [PMID 26638075]; DNAJC11 (IntAct/BioGRID) [PMID 26638075]; DNAJC16 (IntAct/BioGRID) [PMID 26638075]; DNAJC3 (IntAct/BioGRID) [PMID 26638075]; DOLPP1 (IntAct/BioGRID) [PMID 26638075]; DPY19L1 (IntAct/BioGRID) [PMID 26638075]; DPY19L3 (IntAct/BioGRID) [PMID 26638075]; DYNLT1 (BioGRID) [PMID 26638075]; EBP (IntAct/BioGRID) [PMID 26638075]; EI24 (IntAct/BioGRID) [PMID 26638075]; EIF2AK3 (IntAct/BioGRID) [PMID 26638075]; ELOVL1 (IntAct/BioGRID) [PMID 26638075]; EMC1 (IntAct/BioGRID) [PMID 26638075]; EMC10 (IntAct/BioGRID) [PMID 26638075]; EMC2 (IntAct/BioGRID) [PMID 26638075]; EMC3 (IntAct/BioGRID) [PMID 26638075]; EMC4 (IntAct/BioGRID) [PMID 26638075]; EMC6 (IntAct/BioGRID) [PMID 26638075]; EMC7 (IntAct/BioGRID) [PMID 26638075]; EMC8 (IntAct/BioGRID) [PMID 26638075]; EMD (IntAct/BioGRID) [PMID 26638075]; ERGIC2 (IntAct/BioGRID) [PMID 26638075]; ERGIC3 (IntAct/BioGRID) [PMID 26638075]; ERO1A (IntAct/BioGRID) [PMID 26638075].
TCTN3 interacts with ERO1B (IntAct/BioGRID) [PMID 26638075]; ERP29 (IntAct/BioGRID) [PMID 26638075]; ESYT1 (IntAct/BioGRID) [PMID 26638075]; FA2H (IntAct/BioGRID) [PMID 26638075]; FADS2 (IntAct/BioGRID) [PMID 26638075]; FBXO6 (BioGRID) [PMID 22268729, 32409323]; FKBP8 (IntAct/BioGRID) [PMID 26638075]; GANAB (IntAct/BioGRID) [PMID 26638075]; GARS1 (IntAct/BioGRID) [PMID 26638075]; GOLT1B (IntAct/BioGRID) [PMID 26638075]; GOSR2 (IntAct/BioGRID) [PMID 26638075]; GPAA1 (IntAct/BioGRID) [PMID 26638075, 33961781]; GPAT3 (IntAct/BioGRID) [PMID 26638075]; GPAT4 (IntAct/BioGRID) [PMID 26638075]; GPR89A (IntAct/BioGRID) [PMID 26638075]; GPR89B (BioGRID) [PMID 26638075]; GRAMD1A (IntAct/BioGRID) [PMID 26638075]; GSTK1 (IntAct/BioGRID) [PMID 26638075]; HACD2 (IntAct/BioGRID) [PMID 26638075]; HACD3 (IntAct/BioGRID) [PMID 26638075]; HLA-A (IntAct) [PMID 26638075]; HM13 (IntAct/BioGRID) [PMID 26638075]; HMGCR (IntAct/BioGRID) [PMID 26638075]; HMOX2 (IntAct/BioGRID) [PMID 26638075]; HSD17B12 (IntAct/BioGRID) [PMID 26638075].
TCTN3 interacts with HSDL2 (IntAct/BioGRID) [PMID 26638075]; HSP90B1 (IntAct/BioGRID) [PMID 26638075]; HSPA5 (IntAct/BioGRID) [PMID 26638075]; HYOU1 (IntAct/BioGRID) [PMID 26638075]; IDH3B (IntAct/BioGRID) [PMID 26638075]; IKBIP (IntAct/BioGRID) [PMID 26638075]; ILVBL (IntAct/BioGRID) [PMID 26638075]; ISLR (BioGRID) [PMID 33961781]; ITGB1 (IntAct/BioGRID) [PMID 26638075]; JAGN1 (IntAct/BioGRID) [PMID 26638075]; JPH1 (IntAct/BioGRID) [PMID 26638075]; KCNJ8 (BioGRID) [PMID 33961781]; KPRP (IntAct/BioGRID) [PMID 26186194, 28514442]; KRTCAP2 (IntAct/BioGRID) [PMID 26638075]; LBR (IntAct/BioGRID) [PMID 26638075]; LCLAT1 (IntAct/BioGRID) [PMID 26638075]; LEMD3 (IntAct/BioGRID) [PMID 26638075]; LMAN1 (IntAct/BioGRID) [PMID 26638075]; LMBR1L (IntAct/BioGRID) [PMID 26638075]; LMF2 (IntAct/BioGRID) [PMID 26638075]; LNPK (IntAct/BioGRID) [PMID 26638075]; LPCAT3 (IntAct/BioGRID) [PMID 26638075]; LRPAP1 (IntAct/BioGRID) [PMID 26638075]; LRRC59 (IntAct/BioGRID) [PMID 26638075, 34079125]; MAGT1 (IntAct/BioGRID) [PMID 26638075].
TCTN3 interacts with MBOAT2 (IntAct/BioGRID) [PMID 26638075]; MBOAT7 (IntAct/BioGRID) [PMID 26638075]; MFSD10 (IntAct/BioGRID) [PMID 26638075]; MGST1 (IntAct/BioGRID) [PMID 26638075]; MLEC (IntAct/BioGRID) [PMID 26638075]; MMGT1 (IntAct/BioGRID) [PMID 26638075]; MOSPD2 (IntAct/BioGRID) [PMID 26638075]; MOV10 (BioGRID) [PMID 22658674]; NCLN (IntAct/BioGRID) [PMID 26638075]; NCSTN (IntAct/BioGRID) [PMID 26496610]; NDC1 (IntAct/BioGRID) [PMID 26638075]; NDUFA5 (IntAct/BioGRID) [PMID 26638075]; NDUFA9 (IntAct/BioGRID) [PMID 26638075]; NDUFS1 (IntAct/BioGRID) [PMID 26638075]; NDUFS2 (IntAct/BioGRID) [PMID 26638075]; NDUFS3 (IntAct/BioGRID) [PMID 26638075]; NDUFS8 (IntAct/BioGRID) [PMID 26638075]; NDUFV2 (IntAct/BioGRID) [PMID 26638075]; NIPSNAP1 (IntAct/BioGRID) [PMID 26638075]; NSDHL (IntAct/BioGRID) [PMID 26638075]; NUCB2 (IntAct/BioGRID) [PMID 26638075]; NUP205 (IntAct/BioGRID) [PMID 26638075]; NUS1 (IntAct/BioGRID) [PMID 26638075]; NXF1 (BioGRID) [PMID 22658674]; ORMDL2 (IntAct/BioGRID) [PMID 26638075].
TCTN3 interacts with ORMDL3 (IntAct/BioGRID) [PMID 26638075]; OSBPL8 (IntAct/BioGRID) [PMID 26638075]; P4HA1 (IntAct/BioGRID) [PMID 26638075]; P4HB (IntAct/BioGRID) [PMID 26638075]; PDIA3 (IntAct/BioGRID) [PMID 26638075]; PDIA4 (IntAct/BioGRID) [PMID 26638075]; PDIA6 (IntAct/BioGRID) [PMID 26638075]; PEDS1 (IntAct/BioGRID) [PMID 26638075]; PEDS1-UBE2V1 (BioGRID) [PMID 26638075]; PGRMC1 (IntAct/BioGRID) [PMID 26638075]; PGRMC2 (IntAct/BioGRID) [PMID 26638075]; PIGK (IntAct/BioGRID) [PMID 26638075]; PIGS (IntAct/BioGRID) [PMID 26638075]; PIGT (IntAct/BioGRID) [PMID 26638075]; PIGU (IntAct/BioGRID) [PMID 26638075]; PLOD1 (IntAct/BioGRID) [PMID 26638075]; PLOD3 (IntAct/BioGRID) [PMID 26638075]; PML (IntAct/BioGRID) [PMID 26496610]; POLR2A (IntAct/BioGRID) [PMID 26638075]; POMK (IntAct/BioGRID) [PMID 26638075]; POR (IntAct/BioGRID) [PMID 26638075]; PPIB (IntAct/BioGRID) [PMID 26638075]; PRAF2 (IntAct/BioGRID) [PMID 26638075]; PREB (IntAct/BioGRID) [PMID 26638075]; PRKCSH (IntAct/BioGRID) [PMID 26638075].
TCTN3 interacts with PTCH1 (BioGRID) [PMID 33961781]; PTDSS1 (IntAct/BioGRID) [PMID 26638075]; PTDSS2 (IntAct/BioGRID) [PMID 26638075]; PTPN1 (IntAct/BioGRID) [PMID 26638075]; RAB1A (IntAct/BioGRID) [PMID 26638075]; RAB31 (IntAct/BioGRID) [PMID 26638075]; RAB7A (IntAct/BioGRID) [PMID 26638075]; RABL3 (IntAct/BioGRID) [PMID 26638075]; RACGAP1 (IntAct/BioGRID) [PMID 26496610]; RCN1 (IntAct/BioGRID) [PMID 26638075]; RCN2 (IntAct/BioGRID) [PMID 26638075]; REEP2 (IntAct/BioGRID) [PMID 26638075]; REEP4 (IntAct/BioGRID) [PMID 26638075]; REEP5 (IntAct/BioGRID) [PMID 26638075]; RER1 (IntAct/BioGRID) [PMID 26638075]; RFT1 (IntAct/BioGRID) [PMID 26638075]; RHBDD2 (IntAct/BioGRID) [PMID 26638075]; RPN1 (IntAct/BioGRID) [PMID 26638075]; RPN2 (IntAct/BioGRID) [PMID 26638075]; RTN3 (IntAct/BioGRID) [PMID 26638075]; SAMD8 (IntAct/BioGRID) [PMID 26638075]; SAR1A (IntAct/BioGRID) [PMID 26638075]; SCAMP2 (IntAct/BioGRID) [PMID 26638075]; SCD (IntAct/BioGRID) [PMID 26638075]; SCD5 (IntAct/BioGRID) [PMID 26638075].
TCTN3 interacts with SEC11A (IntAct/BioGRID) [PMID 26638075]; SEC22B (IntAct/BioGRID) [PMID 26638075]; SEC61B (BioGRID) [PMID 34079125]; SEC63 (IntAct/BioGRID) [PMID 26638075]; SELENOF (IntAct/BioGRID) [PMID 26638075]; SELENOI (IntAct/BioGRID) [PMID 26638075]; SENP3 (IntAct/BioGRID) [PMID 26638075]; SERPINA12 (IntAct/BioGRID) [PMID 26186194, 28514442]; SFTPC (BioGRID) [PMID 33961781]; SGPL1 (IntAct/BioGRID) [PMID 26638075]; SIGMAR1 (IntAct/BioGRID) [PMID 26638075]; SLC11A2 (IntAct/BioGRID) [PMID 26638075]; SLC12A2 (IntAct/BioGRID) [PMID 26638075]; SLC1A3 (IntAct/BioGRID) [PMID 26638075]; SLC25A17 (IntAct/BioGRID) [PMID 26638075]; SLC30A5 (IntAct/BioGRID) [PMID 26638075]; SLC30A6 (IntAct/BioGRID) [PMID 26638075]; SLC30A7 (IntAct/BioGRID) [PMID 26638075]; SLC33A1 (IntAct/BioGRID) [PMID 26638075]; SLC35B4 (IntAct/BioGRID) [PMID 26638075]; SLC37A4 (IntAct/BioGRID) [PMID 26638075]; SLC38A2 (IntAct/BioGRID) [PMID 26638075]; SLC38A9 (IntAct/BioGRID) [PMID 26638075]; SLC39A10 (IntAct/BioGRID) [PMID 26638075]; SLC39A7 (IntAct/BioGRID) [PMID 26638075].
TCTN3 interacts with SLC6A8 (IntAct/BioGRID) [PMID 26638075]; SLC9A1 (IntAct/BioGRID) [PMID 26638075]; SMPD4 (IntAct/BioGRID) [PMID 26638075]; SOAT1 (IntAct/BioGRID) [PMID 26638075]; SPCS1 (IntAct/BioGRID) [PMID 26638075]; SPCS2 (IntAct/BioGRID) [PMID 26638075]; SPCS3 (IntAct/BioGRID) [PMID 26638075]; SRPRA (IntAct/BioGRID) [PMID 26638075]; SRPRB (IntAct/BioGRID) [PMID 26638075]; SRSF2 (IntAct/BioGRID) [PMID 26638075]; SSR1 (IntAct/BioGRID) [PMID 26638075]; SSR3 (IntAct/BioGRID) [PMID 26638075]; STIM1 (IntAct/BioGRID) [PMID 26638075]; STT3B (IntAct/BioGRID) [PMID 26638075]; SUN1 (IntAct/BioGRID) [PMID 26638075]; SUN2 (IntAct/BioGRID) [PMID 26638075]; SURF4 (IntAct/BioGRID) [PMID 26638075]; TAP1 (IntAct/BioGRID) [PMID 26638075]; TAP2 (IntAct/BioGRID) [PMID 26638075]; TAPT1 (IntAct/BioGRID) [PMID 26638075]; TBL2 (IntAct/BioGRID) [PMID 26638075]; TCTE1 (IntAct) [PMID 26638075]; TCTN1 (IntAct/BioGRID) [PMID 27173435, 33961781]; TCTN2 (IntAct/BioGRID) [PMID 27173435, 33961781]; TENT4B (BioGRID) [PMID 26496610].
TCTN3 interacts with TFRC (IntAct/BioGRID) [PMID 26638075]; TGM1 (IntAct/BioGRID) [PMID 26186194, 28514442]; TGOLN2 (BioGRID) [PMID 35696571]; THEM6 (IntAct/BioGRID) [PMID 26638075]; TLCD1 (IntAct/BioGRID) [PMID 26638075]; TLCD2 (IntAct/BioGRID) [PMID 26638075]; TM9SF2 (IntAct/BioGRID) [PMID 26638075]; TM9SF3 (IntAct/BioGRID) [PMID 26638075]; TMCO1 (IntAct/BioGRID) [PMID 26638075]; TMED2 (IntAct/BioGRID) [PMID 26638075]; TMED9 (IntAct/BioGRID) [PMID 26638075]; TMEM106A (BioGRID) [PMID 33961781]; TMEM109 (IntAct/BioGRID) [PMID 26638075]; TMEM120B (IntAct/BioGRID) [PMID 26638075]; TMEM184C (IntAct/BioGRID) [PMID 26638075]; TMEM199 (IntAct/BioGRID) [PMID 26638075]; TMEM209 (IntAct/BioGRID) [PMID 26638075]; TMEM214 (IntAct/BioGRID) [PMID 26638075]; TMEM245 (IntAct/BioGRID) [PMID 26638075]; TMEM33 (IntAct/BioGRID) [PMID 26638075]; TMEM35B (IntAct/BioGRID) [PMID 26638075]; TMEM38B (IntAct/BioGRID) [PMID 26638075]; TMEM41A (IntAct/BioGRID) [PMID 26638075]; TMEM41B (IntAct/BioGRID) [PMID 26638075]; TMEM43 (IntAct/BioGRID) [PMID 26638075].
TCTN3 interacts with TMPO (IntAct/BioGRID) [PMID 26638075]; TMPRSS4 (BioGRID) [PMID 34709727]; TMTC3 (IntAct/BioGRID) [PMID 26638075]; TMX1 (IntAct/BioGRID) [PMID 26638075]; TMX3 (IntAct/BioGRID) [PMID 26638075]; TOR1AIP1 (IntAct/BioGRID) [PMID 26638075]; TOR1AIP2 (IntAct/BioGRID) [PMID 26638075]; TP53I11 (IntAct/BioGRID) [PMID 26638075]; TRAM1 (IntAct/BioGRID) [PMID 26638075]; TRIM13 (IntAct/BioGRID) [PMID 26638075]; TRIM68 (BioGRID) [PMID 33961781]; TRPM7 (IntAct/BioGRID) [PMID 26638075]; TUBB8 (BioGRID) [PMID 33961781]; TXNDC5 (IntAct/BioGRID) [PMID 26638075]; UBE2J1 (IntAct/BioGRID) [PMID 26638075]; UBE2V1 (BioGRID) [PMID 26638075]; UBXN4 (IntAct/BioGRID) [PMID 26638075]; UFL1 (IntAct/BioGRID) [PMID 26638075]; UGGT1 (IntAct/BioGRID) [PMID 26638075]; UGT8 (IntAct/BioGRID) [PMID 26638075]; UNC93B1 (IntAct/BioGRID) [PMID 26638075]; VANGL1 (IntAct/BioGRID) [PMID 26638075]; VAPB (BioGRID) [PMID 33961781]; VEZT (IntAct/BioGRID) [PMID 26638075]; VKORC1L1 (IntAct/BioGRID) [PMID 26638075].
TCTN3 interacts with VMA21 (IntAct/BioGRID) [PMID 26638075]; VMP1 (IntAct/BioGRID) [PMID 26638075]; VRK2 (IntAct/BioGRID) [PMID 26638075]; WFS1 (IntAct/BioGRID) [PMID 26638075]; WLS (IntAct/BioGRID) [PMID 26638075]; YIF1A (IntAct/BioGRID) [PMID 26638075]; YIF1B (IntAct/BioGRID) [PMID 26638075]; YKT6 (IntAct/BioGRID) [PMID 26638075]; ZMPSTE24 (IntAct/BioGRID) [PMID 26638075]; ZNF644 (IntAct/BioGRID) [PMID 26496610].
TCTN3 is in a complex with AHI1 (IntAct) [PMID 14681455, 22179047, 28401750, 32726168]; B9D1 (IntAct) [PMID 14681455, 22179047, 28401750, 32726168]; B9D2 (IntAct) [PMID 14681455, 22179047, 28401750, 32726168]; CC2D2A (IntAct) [PMID 14681455, 22179047, 28401750, 32726168]; MKS1 (IntAct) [PMID 14681455, 22179047, 28401750, 32726168]; TCTN1 (IntAct) [PMID 14681455, 22179047, 28401750, 32726168]; TCTN2 (IntAct) [PMID 14681455, 22179047, 28401750, 32726168]; TMEM107 (IntAct) [PMID 14681455, 22179047, 28401750, 32726168]; TMEM17 (IntAct) [PMID 14681455, 22179047, 28401750, 32726168]; TMEM216 (IntAct) [PMID 14681455, 22179047, 28401750, 32726168]; TMEM231 (IntAct) [PMID 14681455, 22179047, 28401750, 32726168]; TMEM237 (IntAct) [PMID 14681455, 22179047, 28401750, 32726168]; TMEM67 (IntAct) [PMID 14681455, 22179047, 28401750, 32726168].